# PD092553

Organism: Homo sapiens
Source: Probes & Drugs

Targets (5):
- CHRNB4 (cholinergic receptor nicotinic beta 4 subunit): biochemical pActivity 6.39
- CHRNA2 (cholinergic receptor nicotinic alpha 2 subunit): biochemical pActivity 10.1
- CHRNB2 (cholinergic receptor nicotinic beta 2 subunit): biochemical pActivity 10.54
- CHRNA3 (cholinergic receptor nicotinic alpha 3 subunit): biochemical pActivity 6.39
- CHRNA4 (cholinergic receptor nicotinic alpha 4 subunit): biochemical pActivity 10.54
